GFI1 (growth factor independent 1 transcriptional repressor)
Homo sapiens, DoRothEA, low-confidence levels D and E

Confidence scale: A (highest, curated) to E (lowest, predicted from motifs or co-expression)

Confidence E, negative mode of regulation (1074):
DEMA1, DMGDH, SMIM2, ZCCHC4, GTF3C4, BTN3A1, C1QC, LRRC20, ARHGAP4, ATP11C, ITGAE, TRIM26, UTRN, CIZ1, KCNN4, CYP2C9, USP12, NRROS, GPR171, SH3PXD2A, IGLL5, PRL, CXCR6, OR2T34, CD5,
ARL17B, COL27A1, GPSM3, POU2F3, RGS1, SYK, PRDM1, PIAS4, NDUFV2, MCOLN2, ZBTB7C, SLA2, FRMPD2, FSTL3, GTF2H4, CD28, AQP9, CCDC88C, SYNPO2, PATL1, IGFBP6, ACTL10, UGT3A1, CAMK4, KCNAB2,
ZEB1, NRXN1, CAPN3, CD70, SEMA6D, CFAP161, OR11H6, LILRA6, MNMIP1, POLG2, HEPACAM2, ZAP70, USP10, ZNF578, STXBP1, KDM4B, NLRC3, NIPAL4, TREM1, MET, ANK3, ACTRT2, SLC30A3, SEL1L3, UQCC1,
CORO1A, BRINP2, STAT4, ZC3H12D, ETFB, TAS1R1, TIMELESS, SLC27A5, FOXP1, THAP1, BAX, KIAA0408, AOAH, PLPP7, GRM8, APMAP, CCL24, DTHD1, NFRKB, SLAMF1, CHRM1, HMBOX1, CLLU1, GRIP1, FKBP11,
ZBED6, CST7, DERL3, CDYL, GUF1, PLCH2, CACNA1I, INTS2, DDX55, SND1, MICAL1, IFT140, ZSCAN5A, SNAI2, COL6A6, BTN3A3, CS, DCBLD2, ICAM3, MBD6, ALDH6A1, FCRL5, STK17B, CCDC74B, MYO15A,
LRAT, LAX1, SEMA3D, AKAP8L, TNFSF15, SLC25A42, KLHL6, IL16, CD27, STK35, CD209, SP140L, C1QTNF7, SASH1, CARD10, CUTA, STARD3, QTRT2, RAB39A, ARHGAP22, SYNDIG1L, DCAF1, MYO1F, SLAMF7, ADAM8,
XYLB, DCPS, MITD1, GPS2, SLC36A3, GMIP, DSPP, S1PR1, ERV3-1, GZMM, DPM1, MYT1, TMEM71, RPL4, TMEM237, OR6C4, SEMA4D, SKAP2, TMEM185B, TRPM6, LRRIQ1, IFNA13, GLYATL1, TSPAN12, CEP152,
GPR176, ZNF565, TCF25, RPL23, IRAG2, ANO9, SH2D4B, KRTAP19-3, TIMM8B, TNFRSF18, NR4A2, STXBP6, AKNA, TRIM24, ACIN1, TMED6, TMC8, RUNX1, DNAJC9, RPL23A, CPLANE1, LARP4, TGIF1, DISP2, POTEE,
OR10Z1, CD101, REPS2, POLN, APOBEC3G, HNRNPU, PPIE, SNX14, MTMR14, KSR1, SLC11A1, SLC9A2, CASP8, ACAP3, ANK2, BTBD10, FAM169BP, APOBEC3D, NUTF2, ZBTB44, WNT10A, KRT83, KRT84, ITK, SLTM,
TMED7, MATK, NUGGC, GATA3, MYH7, ZNF683, MRTFB, LYG2, CIROZ, ITGB7, TNFRSF13B, PTPN13, TSPAN32, CD58, ERC1, YWHAZ, CDC42BPA, GPR37L1, CXCR4, MEI1, SIX3, SMAD4, NAPB, RUNX2, TBC1D3H,
TAP1, ARPP21, GDE1, CERKL, PCDH8, TRIP12, SERPINI2, DDX43, R3HCC1, NREP, CCDC191, IL17F, RARRES1, RMP64, RASGRP1, NCKAP5, MAP2K6, TLR3, DUSP2, NELFA, FCRL6, BACE1, ZNF689, EPB41L3, LY6G5C,
XPC, SURF4, ADD1, PHACTR2, HEMK1, VIM, PHF8, CCDC74A, KCNK18, NEB, CD8B, CTSS, CEP95, CCSER2, SKAP1, CD247, DZIP3, TMEM265, LYPD5, TXK, CDH13, FRAS1, HLA-DMB, UBR4, PLA2G6,
NDUFAF8, BLMH, CYBA, ACAP1, PDE4B, IL7R, MSH2, MRPL42, WDR11, SUPT20H, GMNC, GRIA2, SCML2, BCKDK, KCNIP2, ELMO1, ZNF385B, NCR3, CASP10, MPV17, TIE1, FAM177B, OTUD5, PCM1, CD6,
PDE4D, SYNRG, CD84, ISG20, NKG7, TMC6, PPP2R2A, NDUFV3, CD72, LYPLA2, NRXN3, TBC1D32, FAM153B, ITGAL, NPIPB3, LIN52, RFLNA, MAST2, KLHL1, HHATL, EGFLAM, ZNF831, HLCS, EEA1, RAB8A,
JKAMP, BLK, EMC6, PIRT, CD300LF, ELAC1, NKPD1, CRACR2B, MAST4, TAGAP, MYO19, MAP3K14, FAM228B, GMDS, PCLO, ANGPT2, STK32C, GKN1, KRT18, KCNK3, PALS1, UVRAG, ACOT6, ACE2, EPG5,
NEXN, WNT10B, PSD4, MYO1G, RSPH1, ELFN1, DSG3, CYP27B1, GBP7, NDUFA8, CEP350, MSR1, ZNF546, SFPQ, CDKN1A, TBR1, ZNF699, CD3G, C1orf174, PADI2, ZNF575, CD3D, AMPH, DSE, GZMH,
VAV1, TMIGD2, GNG2, INPP5D, FMNL3, DBNDD1, RRM1, GSX2, QTGAL, OR2H1, RASGEF1C, TRABD2A, CUX2, OR10AD1, PLCE1, DUXA, CACNA2D1, MED29, ABCA13, NMRAL1, YIPF7, LYZ, RTCB, FZD4, SH2D1A,
CCNJL, DEFB131A, NF1, TRAF3IP3, TRIM2, MRO, MS4A5, CCNB3, GNAI1, ZNF169, FBP2, RAB3IP, OIT3, ZKSCAN4, KCTD17, MGAT1, SPDYE2B, CDKL5, TNFRSF13C, ALKBH8, UBE4B, SYT4, INPP4B, DDX5, EVL,
CD244, SYTL3, NUP210, CD69, PRSS1, AEN, ALKBH3, IL2RB, DUSP15, GZMA, ZNF219, ZIC3, UHRF1, MEIOSIN, DNAJC21, CNTN6, SERPINA5, IL2RG, DDIT3, CIDEB, CPXM2, NAV2, CTTNBP2, SERPINB6, TAX1BP3,
TMEM33, MAPK7, RPL21, POLL, OPRPN, ARID2, INSC, MAK, SLC16A4, MLH1, FEM1C, APLP2, SIDT1, CYTIP, THEMIS, TBC1D3F, ELANE, LAT, MED21, STK31, EPRS1, PTPN7, GATA4, BCOR, NICN1,
RPL15, SNAI3, PRKCQ, CLEC12A, CFAP46, H3C1, OR51I2, SLC6A2, WNT6, CCR2, GAS7, PBX4, DNMT1, SLC2A10, SYTL1, GCNT1, FCRL2, MTMR1, HSD17B4, CD3E, DDX53, CXorf65, OSBPL3, OR4A47, GLS2,
P2RY10, ANKRD44, PRF1, FAT1, CARMIL2, CGB7, PTPRC, RAB12, KIFC3, EXOC4, PCDHGB1, CRTAM, PNOC, VPS39, PARP15, BRD4, GZMB, TMEM156, TWIST2, S100PBP, HSH2D, BCL2L11, NR3C1, CPNE2, RGS20,
EIF3B, ENPP3, EXD1, FYB1, ITPRIPL1, CCL4, GRID2IP, PPY, CLEC4G, CFAP206, DAD1, MAFB, CTSG, C16orf54, ZBTB41, GPRIN3, FCMR, JAKMIP1, IFITM1, CIMIP1, C20orf202, IPCEF1, TESMIN, TRMT44, ETV6,
EZR, IFNA10, ALDH3B2, PANK1, SOX1, MPHOSPH9, PDZRN3, PPP1R11, AHCYL2, DCBLD1, ARHGAP21, KPLCE, FRYL, FCRL3, CELF2, KLRD1, TBXAS1, COLGALT2, ACO2, GUCY1B1, STAP1, PSTPIP1, IGSF10, TIGAR, PDCD1,
RUNX1T1, PTPN22, BCO2, GNB3, RAC2, ST6GALNAC5, MAEA, ZNF433, PSMD14, PARVB, DLG5, KNG1, PTK2B, GBP5, CALHM3, PLB1, DACH2, THAP8, POU2F2, ANXA1, LBP, ZNF800, TPSG1, SSH1, CORO2A,
SLAMF6, GOSR1, PLCB2, FBXO22, PATL2, KCNN3, EIF4G3, PHOX2B, SSX1, NPEPPS, PKN2, ARMCX2, P4HTM, CYP19A1, SEPTIN10, RGPD4, APOBR, PTPRK, SYNE1, BHLHE22, PI15, LDHA, PCBD1, GPR173, ANKLE2,
BIN2, CXCR3, HYDIN, CD226, CIART, MAG, FAM218A, SUGP1, MAP3K7CL, MYO1C, H4C6, TAF1, FBXL17, RPS27L, TBC1D10C, OR5F1, TESPA1, HLA-F, DOCK2, BRCA1, DLG2, PRNP, FOXP3, PDE4A, MCM3AP,
AP2M1, CD40LG, VIPR1, CD37, SALL2, PREX2, ZNF462, LILRB4, MBD1, CSF2RA, B4GALT7, CLP1, ESRRB, RSL24D1, MZB1, SPOCK2, PLAC8, TENT5C, EOMES, PASK, JAM3, MAFF, ZBP1, TG, SACK1C,
LIPT2, C11orf21, PI16, ATP8B4, ZFP92, SP140, RHOH, CCL5, EDN1, UGT1A6, KRT78, C21orf58, HDDC3, CCR4, FANCA, CHDH, IL12RB1, PIM2, CAMSAP2, KCNQ3, RAB37, ART3, AMOTL2, RECQL, VTN,
CLECL1, LRRC34, TEPSIN, SLC71A2, KLK6, SSX3, MIA3, ADAM28, PTGR3, PLXNB1, ONECUT1, BBOX1, ZNF415, GFI1B, CDK11A, IL18RAP, ZDHHC22, PRPF19, RACGAP1, RAPGEF4, IMPA2, EMC2, MEIS1, FMNL1, GPR55,
EMC9, HLA-DOA, BBS7, GPR101, ACSL1, HMOX2, BCL11B, FCHO1, ORMDL1, KLHL13, DGKA, RRBP1, TMED7-TICAM2, TEX11, ATOH8, WDR81, CPS1, SCYL3, CIP2A, NELL1, FBLN5, ROBO2, CROCC, DOCK8, DEF8,
BANK1, MCTP2, TOP1, CDH4, CTSW, OR7D4, FNIP2, ZCCHC8, FBXO2, PARVG, CTLA4, CRABP2, GZMK, AR, SARM1, AOC3, APBA2, KCNA3, NPIPB5, SIT1, BLOC1S3, MAP2K5, GDF11, ANP32D, ITSN1,
MSL2, ECM2, IRF4, TEDC1, SMYD3, UBASH3A, PUM2, CD1D, CR2, SORBS2, SERPINB7, ANXA2R, MAGI2, LCK, RAD54L2, RUNX3, CHRDL2, PIK3CD, JCHAIN, MTMR4, TTC16, STMND1, SCAF11, ERF, PMS1,
MS4A1, IL24, CCL15, SEPTIN1, ATXN7, PDE7A, DCXR, RGS4, ARHGAP45, HKDC1, AQP4, WWC2, NR1I3, LTK, DAO, UBR3, SAMD3, FAM120B, ASPHD1, IFNA4, NCAPD2, HOXA6, OVOL3, CD96, PIK3R6,
MOAP1, CCDC88B, SLFN12L, RASSF3, CPLANE2, HLA-B, PBX1, IKZF1, KLRB1, IKZF3, SCML4, CD2, CLVS1, MTRFR, KCNK10, ZNF48, TMC7, SH3BP1, CCL8, MYB, OR10A4, PIK3R5, CTNNA2, SYDE1, ANKS3,
MAPRE3, CMTM3, GRAP2, DENND1C, GAPT, FBXO32, RASAL3, SH3D19, JAML, GBP1, ALDH1A1, OR6C70, ITGA4, LINGO2, BRD2, AGAP9, IL11RA, CAPS2, GALR1, CARD11, LAG3, KLRK1, TTLL7, SIRPG, WDFY4,
CTNS, TBX21, NASP, CPNE5, ARHGAP30, RTP5, PIP5K1B, AWAT2, EZH2, P2RX5, CCL4L2, LRRC32, EVI2A, BLTP1, LIMD2, ZNF33A, CCDC25, PKM, PARP8, KIF1B, KRTAP20-1, C1orf116, TCERG1L, OR1L8, ZPBP,
ACAD8, MARCO, OR52J3, NEDD4L, EYA2, CORO7, CRYZL1, AGAP2, SLC4A7, IFNA21, OIP5, IBSP, DUSP19, ETFDH, CES5A, DOCK9, POU2AF1, ZSWIM8, ID2, RASL10A, PER1, AREL1, CD79A, H4C16, XPNPEP1,
MTERF2, NLRC5, YIPF3, TPM1, CDX2, AP1G2, RANBP3, SHC4, SPIDR, ZSWIM3, COL5A1, PLD4, NOP9, CLDND1, WDPCP, TMCC2, PRR16, OR2T3, LY9, ACTG1, EBP, CD7, IVNS1ABP, ATP2A3, DNAJB5,
SEZ6L2, GPR160, NRG1, NR2C2AP, HDAC3, TRAPPC6A, TTLL3, CRB1, PCDHA13, CHP1, NGEF, TSPYL1, UBN1, FAM107A, BTNL3, MOBP, TRIM68, EPHA3, CYP2C19, CD8A, LILRB3, FANK1, SLC2A12, CENPW, CD48,
KCNMB2, ERN1, ARHGAP24, ZFYVE28, JMJD1C, LAMA1, OR5K4, MYC, HASPIN, N4BP2L2, APAF1, ZNRF4, LTBP4, FOXN4, VPS13D, ARHGAP9, MDN1, RGPD3, KL, DEF6, WIPI2, RALA, SH2D2A, MROH1, CCP110,
FCRL1, TSSK2, LRRC27, CEP170, IL9R, PFN2, WASHC1, ADGRF2P, MAP4K1, TNFRSF17, ZNF354B, KRTAP22-1, BICDL1, KIF21B, TBC1D3L, GPR15, TIGIT, IFNA7, FGD3, TCF7, ZNF331, CCDC39, NOX4, KARS1, SPN,
IFT56, GALNT13, HOXA7, EFCAB5, CLASP1, NPR1, PYHIN1, STARD13, ADGRG5, CATSPERT, CETP, DIPK2B, SLC1A3, CCDC82, SLC44A5, SLC45A3, PXMP4, SHPK, CEP126, CCR5, PDE10A, BTLA, PMPCA, ZNF217
